# homo

Organism: Homo sapiens
Source: Harmonizome dataset GeneRIF Biological Term Annotations
Set type: biological term
Association: gene-biological term associations from literature-supported statements describing functions of genes
Measurement: association by literature curation

Genes (80):
ADRB1, ADRB2, AHCY, AVPR1B, B4GALT1, BCL2L13, BMPR1A, BMPR1B, BMPR2, CAPN10, CASP8, CBS, CCR5, CHRM1, CHRM2, CHRM3, CNR1, CRHR1, CXCR1, CXCR2, CXCR4, DIO3, EGFR, ERBB2, ESR2,
ESYT1, ESYT2, ESYT3, F5, FLT4, FOXP1, FOXP2, HAX1, HCRTR1, HCRTR2, HDGFL1, ITPR1, ITPR2, ITPR3, KCNA3, KCND2, KCNIP1, KCNIP2, LEP, LGALS3, LHCGR, MAPT, MCM4, MGAT2, MID1,
MID2, MRPS12, MTHFR, NAT8, NAT8B, NPM1, NPM2, NPM3, NR2F2, P2RX2, P2RX3, PCDH11X, PCDH11Y, PEG3, PKD2L1, PLPP2, PLPP3, POLR2J, PRDX2, PROX1, RARS1, SLC15A1, SRGAP2, ST6GALNAC1, TGFB1,
TSHR, UGT1A1, VDR, VKORC1, VWF
